Organism: Homo sapiens
Source: ChEA3 tissue library, liver
Content: genes co-expressed with the factor in samples of this tissue

Co-expressed genes (300):
ZNF865 SCAF1 FBRSL1 CIC MAP1S MAP3K10 ZNF787 BICRA SF3A2 CAPN15 GMEB2 TLNRD1 ZNF598 AP5B1 SH2B2 AP5Z1 INTS1 MED25 PPP6R1 FBXL14 ZFPM1 RP11-958N24.1 ZNF579 PTPN23 DCAF15
PPP1R37 MIDN CACTIN ZNF282 DHX34 TIGD5 PNPLA6 ZNF777 TNK2 WIZ FIZ1 MED26 DOT1L KLF16 DGKZ RFX1 HCFC1 PLEKHM2 SBNO2 NDOR1 IRF2BP1 KMT5C FBRS ZYX SBF1
EPN1 TNRC18 ABHD16B UBALD2 RAVER1 ABCD1 CLCN7 ELL STRN4 SCRIB BAG6 PAK4 ARHGDIA RNF44 CHERP APC2 PWWP2B PCNX3 MAP2K7 PITPNM1 PKN1 PRMT2IP SETD1A ALDH16A1 RP11-1212A22.1
MAP3K11 VARS1 GAS2L1 TMEM201 BTBD2 ERF PIAS4 AMDHD2 RNPEPL1 TAF6 KHSRP REXO1 TICAM1 MAP2K2 CSNK1G2 CBX4 MAFG POLD1 CTDP1 TRABD LMTK1 PIK3R2 CENPB ZC3H4 MEX3D
CCDC9 DVL1 PPAN-P2RY11 TRIM28 U2AF2 IRAK1 OGFR HSF1 LONP1 CRTC1 AP2A1 GATAD2A CEBPB RTEL1 SNAPC4 PKD1P1 SH3BP5L SART1 DOHH AP1B1 GNB2 TBC1D10B DDX54 GMIP ZDHHC8
CEP131 MLNR ATP13A1 ZNF784 CCDC71 BORCS8-MEF2B POLRMT CARM1 ZNF213 NCKAP5L ZNF316 VPS18 PPP1R12C RPS6KA4 KIAA0930 GAA PHRF1 AXIN1 BRAT1 HNRNPUL1 SNX8 SAMD1 SLC12A9 MEF2B C19orf47
NOTCH1 DDX49 EVI5L UPF1 ZNF319 CCDC97 INPP5E SLC38A9 ZNF142 RP1-85D24.3 LLNLF-173C4.2 ATG2A RGS19 EGR4 PRRT4 GSK3A SHKBP1 DHX37 IRS2 NCLN IP6K1 AKT1S1 TRAF7 SLC43A2 SIRT6
ESS2 CHTF18 DENND4B DNAAF5 RBM42 MED16 TECPR1 BOP1 UNKL CTD-2135J3.4 ANAPC2 CAPN10 ZNF296 CEBPE ZNF335 XAB2 MMP25 B3GNT8 RPTOR NCOR2 FAM222A MED22 NACC1 RP11-229P13.27 RBM15B
MAP7D1 ABHD8 OTUD1 ATP6V0C PRTN3 TRMT61A RAB35 MYPOP ARHGAP4 KLF2 KLHL21 MMP9 SACK1H FMNL1 BRF1 ELANE AZU1 RP11-192H23.4 SH3GL1 HDAC5 TSC22D4 TEPSIN SPI1 TSSK6 CTBP1
CPSF1 SAMD4B IGHG2 RETN DHX30 DEFA1B NELFB PUS1 TBKBP1 MBD3 CTSG IGHJ2P PGAP6 IGHJ3P RARA TMEM250 ZNF219 MPO ABHD17A EHD1 FBXL19 LTF SETD1B USF2 FKBP8
CABIN1 DOK3 CIZ1 OSM ARAP1 CA1 PGLYRP1 REPIN1 SEMA6B RECQL4 MGRN1 AGAP3 GJD3 SRF MGAT1 ATF6B FAAP100 ZNF696 INO80B MIB2 IGHV3-72 ARHGEF18 DEFA3 FRAT1 SGTA
RNF187 DEFA1 CH17-60O17.7 OPRL1 RNF31 E4F1 SIX5 FOXP4 ZBTB17 TTYH3 FAM157A KRABD3 OSCAR LRFN1 USP19 ULK1 ZNF687 EHMT2 MARK4 SLC26A11 AGAP2 SPATA2 NTNG2 SSBP4 PTBP1

Transcription factor: ZNF628 (zinc finger protein 628)
